ELF5 (E74 like ETS transcription factor 5)
Homo sapiens, ChEA3 tissue library, other lower GI

Content: genes co-expressed with the factor in samples of this tissue

Co-expressed genes (300):
TP63, DUTP3, RP11-424I3.1, TEX47, PAICSP4, AP000857.2, RPL18AP14, ZNF804B, OR5P2, OR5P4P, MTND4LP9, TMPRSS11A, YWHAQP9, AGKP1, OR5P3, LHX8, PPP1R3A, SOX2, SOX21, ZNF385D, DPPA2P1, RANP2, USP9YP28, VN1R76P, LDHAL6DP,
PAX9, CTB-56J15.1, OR5E1P, OR52E7P, TXNP5, LUZP2, HNRNPCP6, GRHL3, GPR139, RPS3AP42, RP1-62D2.4, SDAD1P4, OFD1P4Y, RP11-87N24.1, AC002127.2, RBM17P3, COL21A1, GPR87, RP11-232D9.4, ANKRD30BP2, CAPNS1P1, IL1RAPL2, RP11-292B8.2, CAPNS2, TEX15,
FBN2, EIF4A1P12, AC098592.7, RP11-119H12.3, ANKRD20A10P, IBSP, RP11-119H12.4, DNAJA1P4, IL1RAPL1, CDIN1, RP11-169K19.1, NDUFB11P1, CTC-830E23.1, SNX2P2, LHFPL4, SERPINE4P, HINT2P1, TBX5, GABRA1, GOT2P1, CFL1P7, FAT3, EFL1P1, PSMA6P1, NFU1P2,
RP11-479F13.1, ACTR6P1, DHX9P1, RP11-160H12.3, NDUFB4P2, CDY4P, RP11-777B9.5, RP11-777B9.1, ANKRD36, DSG3, SLC66A2P1, RBM17P2, RNF113B, CTD-2530H12.5, RP11-111A24.2, PYDC1, RP11-429P3.2, SLITRK6, CROCCP1, RP11-459D20.1, TATDN2P3, RP11-346J10.3, CYCSP5, PRSS29P, CTC-518B2.8,
CTD-2313J17.3, EIF1P7, RP11-350D23.4, MRPS15P1, RPL5P34, ST13P16, ACTL7B, RP6-60B16.1, RP11-471G13.2, ZNF483, NEK4P1, RPL5P17, AP006285.1, AP006285.2, PTPRZ1, RP5-837O21.2, SNRPGP2, MGAT4EP, CTB-159G17.3, MAP4K2, ZMAT4, AC068044.1, MTCYBP2, GPR141, HAPLN1,
RPL17P19, RP11-458F8.3, CCNG1P1, CEP97, YTHDF2P1, EIF4A2P3, AC074367.1, LIN28A, RP4-777G9.1, RP11-556O9.3, LRRTM3, GP6, DMRTA2, AP3B2, SEPTIN14P12, OR5P1P, WDR76, RP1-106C24.1, GNAQP1, ABCB5, FRG1FP, NWD2, PDE6B, RP11-656G20.1, CTB-167G5.6,
RP11-1008M1.1, PGAM1P9, PSMA6P4, RPS15AP3, ANKRD36C, AC092933.4, COLGALT2, SGO1P1, RP11-484D4.3, OVCH2, PANO1, CNTNAP2, OR1J1, MTND6P32, DRAXIN, DRD1, CTD-2266L18.1, RP11-673D15.8, RP4-569D19.5, RBM22P1, MYT1L, RP11-14I17.1, MUC21, RP11-311B14.1, RIMKLA,
ZNF385B, RP11-576C2.1, C1orf167, CNPY1, RTBDN, HOGA1, SLC9C1, EGFEM1P, CNTNAP3, RP11-386I23.1, ZFP42, VPS26AP1, RP11-526I8.2, ZNF620, RP11-395M19.1, AC002985.3, HNRNPA1P72, AC019070.1, SGSM1, AC005307.3, RARB, RAD51AP2, CFAP20DC, CTC-454I21.3, RP11-111A24.1,
RP5-1173P7.1, KRT4, ARL2BPP5, CTD-2146O16.1, ANKRD36B, CCDC54, RP11-307A17.2, MTND1P24, MTND1P6, SRY, CENPUP2, RP11-690G19.4, ANKRD20A8P, AC145141.1, FGF22, PTCHD1, RNASE10, ZNF285CP, RP11-5N19.3, RP11-753G20.2, FOSL1P1, FAT4, FOXP2, ZNF283, TSEN2,
RP11-578F21.2, LRRC2, SUN3, RP11-345E19.2, MTND1P9, SNRPGP1, EFCAB5, LL0XNC01-221F2.2, RPS11P6, AC005262.4, OXGR1, SSBP2, NRXN1, TMEM130, RPL10P14, RP11-491H9.3, RP11-415D17.1, LSM1P1, AC133141.1, TCP10L, RP11-478B11.2, NEUROD4, SH3GL3, MPRIPP1, PMCHL2,
FAM47A, UIMC1, ZNF382, GVQW1, BMP15, KIN, CEP152, SCEL, SNX29P2, ZNF724, ZKSCAN3, KIAA0408, ELAVL2, CHRNB4, CASP14, TMEFF2, CISD1P1, GPR156, RP11-17G11.1, WDR12, LINC02210, RP5-1198O20.5, GMEB1, RP11-624J6.2, PLEKHG7,
NUDT19P4, CCNB3P1, CTD-2319I12.10, RPL23AP33, KIAA2012, RNF11P2, RP11-353J17.3, RP11-75A9.1, RP11-209D20.2, R3HDM2P1, ODCP, SYF2P1, TRIM59, MTCO3P31, NOS2P3, RP11-342L8.2, CTD-2566J3.2, H1-6, RP11-43P5.1, KRT8P15, ART3, RP11-554L12.2, GFRA1, RP4-775D17.1, XKR4
